# LINC02059

Organism: Homo sapiens
Source: Enrichr library lncHUB lncRNA Co-Expression
Set type: genes whose expression correlates most with the named gene across public RNA-seq samples
Resource: https://amp.pharm.mssm.edu/lnchub/

Genes (100):
- ANKRD20A1 (ankyrin repeat domain 20 family member A1)
- ANKRD20A3P (ankyrin repeat domain 20 family member A3, pseudogene)
- ANKRD20A4P (ankyrin repeat domain 20 family member A4, pseudogene)
- ANKRD36 (ankyrin repeat domain 36)
- ANKRD44 (ankyrin repeat domain 44)
- ARHGEF6 (Rac/Cdc42 guanine nucleotide exchange factor 6)
- ATP8B4 (ATPase phospholipid transporting 8B4 (putative))
- BAHCC1 (BAH domain and coiled-coil containing 1)
- BAZ2B (bromodomain adjacent to zinc finger domain 2B)
- C6orf163 (chromosome 6 open reading frame 163)
- CCDC57 (coiled-coil domain containing 57)
- CD160 (CD160 molecule)
- CD244 (CD244 molecule)
- CD38 (CD38 molecule)
- CD84 (CD84 molecule)
- CD96 (CD96 molecule)
- CDK6 (cyclin dependent kinase 6)
- CERKL (CERK like autophagy regulator)
- CHST12 (carbohydrate sulfotransferase 12)
- CLEC12A (C-type lectin domain family 12 member A)
- CLEC12B (C-type lectin domain family 12 member B)
- CNTRL (centriolin)
- COL24A1 (collagen type XXIV alpha 1 chain)
- CTSW (cathepsin W)
- DOCK2 (dedicator of cytokinesis 2)
- FAM217A (family with sequence similarity 217 member A)
- GAB3 (GRB2 associated binding protein 3)
- GPR174 (G protein-coupled receptor 174)
- GPR52 (G protein-coupled receptor 52)
- GRIFIN (galectin-related inter-fiber protein)
- GSX1 (GS homeobox 1)
- HSH2D (hematopoietic SH2 domain containing)
- HTR1F (5-hydroxytryptamine receptor 1F)
- IL18RAP (interleukin 18 receptor accessory protein)
- INSYN2B (inhibitory synaptic factor family member 2B)
- ITGA4 (integrin subunit alpha 4)
- ITM2A (integral membrane protein 2A)
- KLHL33 (kelch like family member 33)
- KMT2C (lysine methyltransferase 2C)
- LAT2 (linker for activation of T cells family member 2)
- LPAR4 (lysophosphatidic acid receptor 4)
- LRRC28 (leucine rich repeat containing 28)
- LRTM3 (leucine rich repeat transmembrane protein 3)
- MAP3K8 (mitogen-activated protein kinase kinase kinase 8)
- MED12L (mediator complex subunit 12L)
- MIS18BP1 (MIS18 binding protein 1)
- MPHOSPH9 (M-phase phosphoprotein 9)
- MYCBP2 (MYC binding protein 2)
- MYO18B (myosin XVIIIB)
- N4BP2 (NEDD4 binding protein 2)
- NPIPB9 (nuclear pore complex interacting protein family member B9)
- OR13C2 (olfactory receptor family 13 subfamily C member 2)
- OR13C3 (olfactory receptor family 13 subfamily C member 3)
- OR13C4 (olfactory receptor family 13 subfamily C member 4)
- OR13C5 (olfactory receptor family 13 subfamily C member 5)
- OR13C8 (olfactory receptor family 13 subfamily C member 8)
- OR13C9 (olfactory receptor family 13 subfamily C member 9)
- OR13D1 (olfactory receptor family 13 subfamily D member 1)
- OR13F1 (olfactory receptor family 13 subfamily F member 1)
- OR2AK2 (olfactory receptor family 2 subfamily AK member 2)
- OR2G2 (olfactory receptor family 2 subfamily G member 2)
- OR2G3 (olfactory receptor family 2 subfamily G member 3)
- OR2L5 (olfactory receptor family 2 subfamily L member 5)
- OR2L8 (olfactory receptor family 2 subfamily L member 8)
- OR52H1 (olfactory receptor family 52 subfamily H member 1)
- OR52N1 (olfactory receptor family 52 subfamily N member 1)
- OR52N5 (olfactory receptor family 52 subfamily N member 5)
- OR56B1 (olfactory receptor family 56 subfamily B member 1)
- OR5B21 (olfactory receptor family 5 subfamily B member 21)
- P2RY10 (P2Y receptor family member 10)
- PARP8 (poly(ADP-ribose) polymerase family member 8)
- PDE7A (phosphodiesterase 7A)
- PIK3R6 (phosphoinositide-3-kinase regulatory subunit 6)
- POU5F2 (POU domain class 5, transcription factor 2)
- PPIP5K2 (diphosphoinositol pentakisphosphate kinase 2)
- PRR23E (PRR23 family member E)
- PTEN (phosphatase and tensin homolog)
- S100Z (S100 calcium binding protein Z)
- SEPTIN6 (septin 6)
- SHPRH (SNF2 histone linker PHD RING helicase)
- SPDYE17 (speedy/RINGO cell cycle regulator family member E17)
- SPDYE9 (speedy/RINGO cell cycle regulator family member E9)
- SUMO4 (small ubiquitin like modifier 4)
- TAS2R10 (taste 2 receptor member 10)
- TAS2R13 (taste 2 receptor member 13)
- TAS2R19 (taste 2 receptor member 19)
- TAS2R20 (taste 2 receptor member 20)
- TAS2R30 (taste 2 receptor member 30)
- TAS2R31 (taste 2 receptor member 31)
- TAS2R41 (taste 2 receptor member 41)
- TAS2R43 (taste 2 receptor member 43)
- TAS2R46 (taste 2 receptor member 46)
- TAS2R50 (taste 2 receptor member 50)
- TAS2R9 (taste 2 receptor member 9)
- TEC (tec protein tyrosine kinase)
- TSPAN16 (tetraspanin 16)
- UMODL1 (uromodulin like 1)
- VPS13C (vacuolar protein sorting 13 homolog C)
- ZNF141 (zinc finger protein 141)
- ZNF66 (zinc finger protein 66)
